Disease: periventricular nodular heterotopia 7
Species: Mus musculus
Database: Alliance of Genome Resources disease annotations
Description: A periventricular nodular heterotopia characterized by abnormal neuronal migration during brain development resulting in delayed psychomotor development and intellectual disability; some patients develop seizures that has material basis in heterozygous mutation in the NEDD4L gene on chromosome 18q21.
Identifier: DOID:0061270
Synonyms: NEDD4L-RELATED CONDITION; periventricular nodular heterotopia with syndactyly, cleft palate and developmental delay; PVNH7
Parent terms: is a periventricular nodular heterotopia; is a autosomal dominant disease; is a syndactyly; is a cleft palate; is a Developmental Disabilities
Evidence codes: IEA electronic annotation

Associated genes (1):
- Nedd4l (neural precursor cell expressed, developmentally down-regulated gene 4-like): implicated via orthology, IEA based on NEDD4L (Hsa)
